Organism: Rattus norvegicus
Source: Alliance of Genome Resources disease annotations
Evidence codes: IEA electronic annotation

Associated genes (2):
- Cd40 (CD40 molecule): implicated via orthology, IEA based on CD40 (Hsa)
- Aicda (activation-induced cytidine deaminase): implicated via orthology, IEA based on AICDA (Hsa)

Further genes annotated to more specific terms (9):
Crp, Ctla4, Il1a, Il1rn, Mvk, Myd88, Nefh, Tnf, Ung

Disease: Hypergammaglobulinemia
An excess of GAMMA-GLOBULINS in the serum due to chronic infections or PARAPROTEINEMIAS.
Identifier: DOID:9005358
Synonyms: Hypergammaglobulinemia; Hypergammaglobulinemias; Hyperimmunoglobulinemia; Hyperimmunoglobulinemias
Parent terms: is a blood protein disease; is a Signs and Symptoms; is a Immunoproliferative Disorders
Child terms with annotated genes: mevalonic aciduria (3); immunodeficiency with hyper-IgM type 2 (1); immunodeficiency with hyper IgM type 5 (1); monoclonal gammopathy of uncertain significance (5)
